Organism: Mus musculus
Source: Mouse Genome Informatics, Mammalian Phenotype annotations of single-gene genotypes

Genes whose perturbation gives this phenotype (3):
- m1Nish: X/m1Nish PMID:23690476
- Pax5 (paired box 5): Pax5<tm1Mbu>/Pax5<tm1Mbu> PMID:8790871
- Fnip1 (folliculin interacting protein 1): Fnip1<Gt(RRM154)Byg>/Fnip1<Gt(RRM154)Byg> PMID:22709692; Fnip1<tm1.2Baba>/Fnip1<tm1.2Baba> PMID:22709692

Phenotype: absent B-2 B cells
absence of conventional B cells subject to antigenic stimulation and dependent on T cell help and with a distinct surface marker expression pattern from B-1 B cells
Identifier: MP:0008205
Synonyms: absent B-2 B lymphocytes; absent B-2 B-cells; absent B-2 B-lymphocytes; absent B2 cells
Parent terms: is a decreased B-2 B cell number
